Organism: Homo sapiens
Source: Harmonizome dataset GO Biological Process Annotations 2023
Set type: biological process
Association: gene-biological process associations from curated gene annotations
Measurement: association by literature curation

Genes (41):
HDAC1, SIRT7, GATAD2B, SIRT1, MBD3, HDAC6, MSL3, RBBP4, SIRT4, CHD4, CHD3, HDAC10, BRMS1L, SIRT5, TBL1Y, HDAC2, MBD2, MORF4L1, RBBP7, MSL3B, BRMS1, SIRT6, HDAC9, MIER2, TBL1XR1,
MIER1, SUDS3, MORF4L2, SIRT2, HDAC8, SIRT3, HDAC4, MTA3, MTA2, HDAC5, HDAC3, GATAD2A, MTA1, HDAC11, TBL1X, FLNA

Set: protein deacetylation
The removal of an acetyl group from a protein amino acid. An acetyl group is CH3CO-, derived from acetic [ethanoic] acid. (Gene Ontology, GO_0006476)
Link: http://amigo.geneontology.org/amigo/term/GO_0006476
